# CD4 T cells, Vaginal

Organism: Macaca mulatta
Source: singleCellBase
Tissue: Vaginal

Markers, PMID 32393800 (2):
CD3D, CD4

Papers: T_ell-inducing vaccine durably prevents mucosal SHIV infection even with lower neutralizing antibody titers
